phosphatidylinositol-3,4,5-trisphosphate 5-phosphatase activity
Candida parapsilosis CDC317, Gene Ontology annotations

1,2-diacyl-sn-glycero-3-phospho-(1D-myo-inositol-3,4,5-trisphosphate) + H2O = 1,2-diacyl-sn-glycero-3-phospho-(1D-myo-inositol-3,4-bisphosphate) + phosphate.

Identifier: GO:0034485
Parent terms: is a phosphatidylinositol trisphosphate phosphatase activity; is a phosphatidylinositol phosphate 5-phosphatase activity
Aspect: molecular function
Evidence codes: IEA electronic annotation

Genes annotated directly (1):
- CPAR2_703270 (phosphatidylinositol-3-/phosphoinositide 5-phosphatase): enables, IEA
